Regulation of Cytokine Production (GO:0001817)
Homo sapiens, Enrichr library GO Biological Process 2026

Set type: genes annotated to a Gene Ontology biological process
Resource: http://www.geneontology.org/

Genes (178):
BTN1A1, ZNF572, RPS6KA5, AGPAT1, ZBTB1, CD276, ZBTB2, IL26, BTNL8, NPTN, HTR2B, LTBR, ITK, CCDC88B, N4BP1, TNFSF4, IL10, IFIH1, IL15, ICOSLG, LRRC19, RGCC, NLRP12, CLEC9A, IL21,
SNAI2, ZBTB12, POLA1, DTX4, CD14, NOX5, MAPK14, UFC1, KLRF2, AGT, TREM2, LEP, ZNF134, CADM1, BTN3A2, PKP3, TWSG1, IFI16, SOD1, CLEC4A, ZBTB6, BTN3A1, CRP, PIK3CG, BTN2A1,
LYN, PPP1R11, PER1, ZBTB25, ADRA2A, CD28, CCN4, GPNMB, SAA1, PTGER4, ANXA1, TXK, FOXP3, TNF, IL6, RNF26, CCR7, IGF2BP1, ZBTB32, LGR4, ATP2B1, BTNL2, CCR2, PTPRC, MAST2,
VTCN1, SRGN, IRF7, ISG15, FGR, GATA3, LITAFD, CLEC6A, TNFSF14, ZNF683, ZBTB14, LITAF, PLAGL1, HIC2, ZBTB45, AFAP1L2, ZBTB49, FOXP1, NOS2, IL12B, FCGR2B, BTNL9, BCL6B, CD47, CRTAM,
ZBTB39, LEPR, ZBTB20, SIRPA, SCAMP5, ZBTB33, LTA, IL1A, LURAP1, IGF2BP3, BCL6, LTF, PBLD, PATZ1, EOLA1, MOG, ZBTB37, EREG, PIK3CD, TRIM21, SLC11A1, ASB1, NFAM1, SYT11, RIGI,
RIPK3, IGF2BP2, ZBTB17, ACKR1, TRIM56, AGPAT2, ALOX5, IL17F, BATF, MAPKAPK2, ZBTB26, BTN3A3, MRGPRX2, ERMAP, CASP8, RPS6KA4, EIF2AK2, PLA2R1, TMIGD2, CASP3, LGALS9, TRAF3, HLA-B, BTN2A2, HLA-DRB1,
IFNG, TRIL, HHLA2, SFTPD, C5AR2, INS, HILPDA, BTNL3, S100A13, TNFRSF14, KAT2A, CARD9, ZBTB34, LTB, HDAC9, FFAR4, GLMN, ZBTB35, ACE2, TNFRSF1B, IRF8, C1QTNF3, TBK1, GBP7, MIF,
IL33, CXCL8, CIDEA
